# IMP dehydrogenase activity

Organism: Canis lupus familiaris
Source: Gene Ontology annotations
Aspect: molecular function
Evidence codes: IBA biological aspect of ancestor; IEA electronic annotation

Catalysis of the reaction: inosine 5'-phosphate + NAD+ + H2O = xanthosine 5'-phosphate + NADH + H+.

Genes annotated directly (2):
- IMPDH2 (inosine monophosphate dehydrogenase 2): enables, IEA; IBA
- IMPDH1 (inosine monophosphate dehydrogenase 1): enables, IEA

Identifier: GO:0003938
Parent terms: is a oxidoreductase activity, acting on the CH-OH group of donors, NAD or NADP as acceptor
